ZNF674 (zinc finger protein 674)
Homo sapiens, ChEA3 tissue library, adipose

Content: genes co-expressed with the factor in samples of this tissue

Co-expressed genes (300):
TEX9, RP11-10O17.1, ZNF470, CFAP251, TBC1D32, KIF6, KCNJ6, ZNF490, SLC27A5, ZNF562, ZNF714, ZNF891, ALG11, MCF2L2, HELB, SLC35E3, MBD5, BCAS4, LRRC74B, VPS13B, CTCFL, ZNF665, ZNF670-ZNF695, HTN1, FAM227A,
UNC80, FUT2, PGM5P2, CA5A, SFT2D2, ZNF713, EYA3, DPY19L2P2, NEDD4, IRAK1BP1, ZNF774, SPIB, FBXL20, ADGRF1, ZNF791, AL023806.1, CDKL5, ASB3, SLC60A2, GADL1, SHISA9, PDE6A, NPAP1, RPAP2, ANKRD20A19P,
RPS6KA5, NOS1, MTRFR, ZNF585B, CTD-2311M21.2, LINC02898, NOPCHAP1, C4BPB, ANKRD36BP2, OPRD1, DENND2C, CCDC122, CYB5R5, ZNF675, PXYLP1, NBPF9, OLA1P3, KIAA2012, FRK, CYP20A1, TNFRSF9, PCDHGA6, MEIOC, TSPAN10, SH2D3A,
USP8, TRMT9B, WDPCP, DLEU1, ZNF554, MORN3, ZNF519, SPINK9, IYD, INTU, LRRC57, MYLK3, ZNF773, ZBTB8A, ZNF347, ATP10B, ANKLE1, ARHGEF9, C2CD3, C2orf81, ATXN3, CYP3A5, CCDC125, XRCC2, CCDC30,
SPIRE2, ZKSCAN3, RNFT2, KCNA7, RP11-849H4.2, CNKSR3, ZNF273, KYNU, RP11-124L9.2, GLB1L3, ZNF660, OR7D2, PCDHGA8, RAB3IP, ZNF283, CACNG8, IRGQ, ARL10, MIPOL1, REL, MAP3K13, HSD17B2, FAM228B, SMAD2, GSTO2,
PATE4, TYW5, TCAF2, ZFP42, ANXA13, ZNF583, XPNPEP3, RASEF, CYB5R4, CCDC90B, LRP2BP, KPNA5, AC016712.1, C12orf60, ZC3H11D, STK33, ZNF793, MRPS17P1, AP1S3, ZNF814, NCMAP, ZC3H8, RP11-455G16.1, AC008072.1, ZNF667,
CTD-2521M24.4, NIBAN3, DNAL1, CFAP74, RP5-1000K24.2, RP11-169L17.3, ABI2, UTS2B, FSIP2, ATP6V0A2, LRAT, DNAI4, AK9, TTC34, AKR1B15, ACBD7, SLFN12L, OPRM1, SLC6A20, POU2AF1, PEX26, CDK12, AC156455.2, PCDHA9, LIN28A,
ADGRD2, CYP4F8, RP11-231P20.2, INO80C, AFG2A, CHST12, ZNF141, ATP9B, TMEM212, EYS, GPR82, ALOX12P2, MTO1, KIAA1328, SRGAP3, WFDC1, RP11-153M7.3, PTGES3L, ZNF321P, HYKK, KCNV1, TFPI, SULT1B1, ACSM2A, C12orf76,
ZNF365, C17orf75, ODF2L, AC007040.11, RP5-1063M23.3, SLC28A2, CFAP97D1, DNAJC10, AGO3, RP11-526A4.1, SPEF2, ZNF571, GYG2P1, MAPKAPK5, ZNF765, EML6, PPP5D1P, PEAK1, ZNF440, GOSR1, RDH16, SLC26A8, MAB21L3, DNAH7, FIRRM,
HTN3, KIR3DX1, ORAI2, POTEC, MAS1, SRD5A1, MPV17L, TMEM45A, CFAP92, GMEB1, ASTN2, HYDIN, FBXL18, ZNF595, ZNF225, AMD1P4, ZNF620, ZNF587, PLEKHD1, AP005901.1, DCDC1, FTO, KIAA0586, HTRA4, SEC14L6,
AAK1, OPHN1, LRIG2, UGT1A1, ADAMTSL3, AP4S1, ZNF556, FAM241A, HOOK3, CATSPER2, FBXL2, KMT2A, MTPAP, USF3, SPDYE16, ZNF264, ZNF605, SLC44A3-AS1, ZNF555, SHPRH, BLOC1S6, PDE4C, ZBTB25, ACSM2B, PTCHD1,
XYLB, CATSPERG, IDO2, RP11-188C12.2, EFCAB6, ZNF790, KLRD1, RNF222, FGGY, GABRB3, CCDC171, UBN2, QTRT2, CNOT4, CYSLTR1, TBC1D8B, MYT1L, RP11-58E21.1, C5AR2, C4orf36, SULT2A1, NWD1, KLHL33, MOBP, MROH7
